Organism: Homo sapiens
Source: MSigDB 2026.2.Hs, GO biological process

Members (430):
AACS, ABAT, ABCA12, ABCC8, ABCG1, ACD, ACHE, ACSL3, ACSL4, ADAM8, ADAM9, ADCY5, ADCY8, ADORA2A, ADRA2A, ADRA2C, ADTRP, AKAP5, AKT1, AKT2, ALDH7A1, ALDOA, ALOX5, ANG, ANK3,
ANKRD1, ANP32B, ANXA13, APBB1, APBB3, APOD, APOE, APP, ARF6, ARFIP1, ARHGAP44, ARRB1, ASPH, ATP13A2, ATP2C1, B3GAT3, BAD, BAG3, BAIAP3, BARD1, BCAP31, BLK, BMAL1, BMP4, BMP6,
BMP8A, BRSK2, BSG, C1QTNF3, C2CD2L, C2CD5, CABP1, CACNA2D1, CACNG4, CAMK1, CAMP, CAPN10, CARTPT, CASR, CCL5, CCN3, CCT6A, CD200, CD2AP, CD33, CD36, CD38, CDH1, CDK1, CDK16,
CDKN2A, CELA2A, CEMIP, CEP120, CEP131, CEP135, CEP290, CEP295, CHGA, CHP1, CHP2, CHRM1, CIB1, CLN3, CLOCK, CNST, CORO2B, CPAP, CPLX1, CPT1A, CSK, CTSD, CYP51A1, DERL2, DERL3,
DISP1, DMAP1, DMTN, DNAJA1, DNAJC1, DNM1L, DOC2B, DPH3, DRD2, DRD3, DRD4, DYNLL1, ECT2, EDEM1, EDEM2, EFCAB7, EFNA5, EIPR1, EMD, ENSA, EP300, EPHA5, ERBB2, ERLEC1, ERP29,
EXPH5, F2R, F2RL1, FAM170A, FAM3D, FAM76B, FERMT1, FFAR1, FGA, FGB, FGG, FLNA, FOXA2, FOXO1, FRAT1, FRMD4A, FYN, G6PC2, GAPVD1, GAS6, GCG, GCK, GDI1, GHRL, GIP,
GIPR, GLUD1, GNAO1, GNAS, GNAZ, GOLPH3, GOLPH3L, GPER1, GPLD1, GPRC6A, GRIPAP1, GSK3B, HADH, HCAR2, HCLS1, HDAC3, HLA-DRB1, HMGCR, HNF1A, HNF4A, HPCA, HRAS, HSP90AA1, HSPA8, HYAL2,
ICE1, IDH2, IER3IP1, IFI27, IFNG, IGF1, IL12A, IL12B, IL13, IL1A, IL1B, IL6, IL6R, IL6ST, INHBB, INPP5K, INS, IPO5, IRS1, IRS2, ISL1, ITGAM, ITGB1BP1, ITGB2, JAGN1,
JAK2, JUP, KCNA5, KCNB1, KCNE1, KCNJ11, KCNK16, KIAA0586, KIF20B, KLF7, KRT20, LCP1, LEP, LINC01134, LRRC8A, LYPLA1, LYPLAL1, MAVS, MCU, MDFIC, MDM2, MIDN, MIEF1, MIEF2, MIR128-1,
MIR146A, MIR148A, MIR199A1, MIR199B, MIR19A, MIR19B1, MIR29B1, MIR30C1, MIR766, MIR93, MLLT6, MLXIPL, MRGPRE, MTCL1, MTNR1B, MYH10, MYO18A, MYRIP, NADK, NDEL1, NEUROD1, NFKBIA, NKX6-1, NLGN2, NMU,
NNAT, NOS2, NPFF, NR0B2, NR1D1, NR1H3, NR1H4, NUP58, OAZ1, OAZ2, OAZ3, OOEP, OPRM1, OR51E2, OS9, OSBP, OXCT1, P3H1, PAK1, PARK7, PCK2, PCM1, PCNT, PDCD10, PDE1C,
PDE8B, PDX1, PDZK1, PER2, PGRMC1, PICK1, PIK3R1, PIK3R2, PIM3, PKDCC, PLA2G1B, PLA2G6, PLK3, POFUT3, POFUT4, PPARD, PPARG, PPIA, PPID, PPM1F, PPP3CB, PRKACA, PRKACB, PRKACG, PRKCA,
PRKCD, PRKD1, PRKN, PRNP, PRP4K, PRR5L, PSMD9, PTPN1, PTPN14, PTPN23, RAB11A, RAB11FIP1, RAB11FIP3, RAB11FIP5, RAB23, RAB29, RAB8A, RAC1, RACK1, RAN, RANGAP1, RAPGEF3, RAPGEF4, RBM22, RBP4,
REST, RFX3, RFX6, RHBDF1, RHBDF2, RIPOR1, RPH3AL, RSAD2, RSC1A1, RUFY3, RXRA, SAA1, SCFD1, SEPTIN8, SERGEF, SFN, SH3TC2, SIRT3, SIRT4, SIRT6, SIRT7, SLC12A2, SLC16A1, SLC25A22, SLC2A2,
SLC30A8, SLC8B1, SLC9B2, SMAD3, SNAP25, SNX12, SNX3, SOX4, SP100, SPIDR, SRI, SRRM3, SSTR5, STOM, STX1A, STX4, STXBP4, SUFU, SUMO1, SVIP, SYBU, SYT4, SYT7, SYTL4, TARDBP,
TCAF1, TCAF2, TCF7L2, TCP1, TENM1, TERF1, TFAP2B, TGFB1, TGFB2, TGFB3, TLR2, TLR4, TM7SF3, TMED10, TMEM181, TMEM97, TNF, TPR, TREM2, TRIM28, TRPA1, TRPM4, TRPM5, TSG101, TUNAR,
UBAC2, UBE2G2, UBE2J1, UBR5, UCN3, UCP2, UFM1, UHMK1, UNC13B, UQCC2, USP17L2, USP7, VAMP2, VAMP4, VEGFC, VPS28, VPS35, WLS, WRAP53, XBP1, XPO4, YOD1, YWHAB, YWHAE, ZBED6,
ZC3H12A, ZDHHC2, ZFAND1, ZIC1, ZPR1

Set: GOBP_REGULATION_OF_ESTABLISHMENT_OF_PROTEIN_LOCALIZATION
regulation of establishment of protein localization
Exact source: GO:0070201
